Organism: Homo sapiens
Source: Harmonizome dataset GeneSigDB Published Gene Signatures
Set type: PubMedID
Association: gene-PubMedID associations by PubMedID of publication reporting gene signature
Measurement: association by data aggregation

Genes (26):
FBLN1, ELN, MGP, AURKB, MUC1, SLC7A5, APOC1, FHL1, PKMYT1, FOXM1, MYH11, NEK2, CAVIN2, MYBL2, NDE1, BUB1, PLK1, MCM6, PPP1R12B, HMGA1, CDCA5, SIRT4, MYLK, MFAP4, SCD,
CDC25A

Gene set: 15073113-Table3
Study: PMID:15073113
Link: http://genesigdb.org/genesigdb/signaturedetail.jsp?signatureId=15073113-Table3
